Organism: Mus musculus
Source: Alliance of Genome Resources disease annotations
Evidence codes: IEA electronic annotation

Associated genes (1):
- Isg15 (ISG15 ubiquitin-like modifier): implicated via orthology, IEA based on ISG15 (Hsa)

Disease: immunodeficiency 38
A primary immunodeficiency disease characterized by development of severe clinical disease upon infection with weakly virulent mycobacteria and intracranial calcification that has material basis in homozygous or compound heterozygous mutation in the ISG15 gene on chromosome 1p36.33.
Identifier: DOID:0111934
Synonyms: autosomal recessive ISG15 deficiency; IMD38; immunodeficiency 38, mycobacteriosis, autosomal recessive; immunodeficiency 38 with basal ganglia calcification; Mendelian susceptibility to mycobacterial diseases due to complete ISG15 deficiency
Parent terms: is a autosomal recessive disease; is a basal ganglia calcification; is a primary immunodeficiency disease; is a Nontuberculous Mycobacterium Infections
